C-C chemokine receptor (CCR)
Therapeutic Target Database, literature-reported target

Synonyms: Chemokine (C-C motif) receptor
Function: Receptor for a C-C type chemokine. Binds to MIP-1-alpha, MIP-1-delta, RANTES, and MCP-3 and, less efficiently, to MIP-1- beta or MCP-1 and subsequently transduces a signal by increasing the intracellular calcium ions level. Responsible for affecting stem cell proliferation.

Drugs by highest clinical status
Investigative: CP-481,715 (antagonist); UCB35625 (antagonist); PMID12614873C2b-1 (antagonist); VT-224 (modulator); viral macrophage inflammatory protein-II (antagonist)
